GO term: positive regulation of epinephrine secretion
Species: Rattus norvegicus
Database: Gene Ontology annotations
Description: Any process that activates or increases the frequency, rate or extent of the regulated release of epinephrine.
Identifier: GO:0032812
Synonyms: positive regulation of adrenaline secretion; up regulation of epinephrine secretion; up-regulation of epinephrine secretion; upregulation of epinephrine secretion
Parent terms: is a regulation of epinephrine secretion; is a positive regulation of catecholamine secretion
Regulates: positively regulates epinephrine secretion
Aspect: biological process
Evidence codes: IEA electronic annotation; ISO sequence orthology; ISS sequence or structural similarity

Genes annotated directly (1):
- Cartpt (CART prepropeptide): involved in, ISS; IEA; ISO
